stomach wall
Mus musculus, Alliance of Genome Resources curated wild-type expression

Identifier: EMAPA:35826
Parent terms: part of stomach
Child terms with annotated genes: stomach mucosa (99); stomach serosa (1); stomach smooth muscle (12); stomach submucosa (2)
Aspect: anatomical structure

Genes expressed here (8):
- Acta2 (actin alpha 2, smooth muscle, aorta): (TS25, immunohistochemistry) PMID:26057579
- Bmp6 (bone morphogenetic protein 6): (TS28, RNA in situ) PMID:2481605
- Bnc1 (basonuclin zinc finger protein 1): (TS27, immunohistochemistry) PMID:26923665
- Cacna1d (calcium channel, voltage-dependent, L type, alpha 1D subunit): (TS24, RNA in situ) PMID:19959638
- Krit1 (KRIT1, ankyrin repeat containing): (TS28, RNA in situ) PMID:12204286
- Mki67 (antigen identified by monoclonal antibody Ki 67): (TS25, immunohistochemistry) PMID:26057579
- Npnt (nephronectin): (TS24, RNA in situ) PMID:11546798
- Prkd3 (protein kinase D3): (TS24, immunohistochemistry) PMID:18439271

Further genes annotated to more specific terms (106):
Anxa8, Arf4, Asprv1, Atp1b1, Atp4b, Axin2, Bace2, Bhlha15, Braf, Calca, Cblif, Cd2ap, Cd34, Cd44, Cdh1, Cdkn1c, Cldn18, Ctnnb1, Cym, Dsc2, Dsg2, Edn1, Epcam, Fgfr2, Fosl2,
Fzd2, Gas6, Gast, Gata4, Gata6, Gdnf, Gfra1, Gfra2, Gfra3, Gja1, Gper1, Gpx1, Gpx2, Gpx7, Gsdma, Gsdma2, Gsdma3, Gsdmc, Gsdmc2, Gsdmc3, Gsdmc4, Gtf2ird1, Hoxa11, Hoxa11os, Hr,
Inhbb, Iqgap3, Isl1, Itga4, Kras, Krt10, Krt14, Krt15, Lgr5, Lrig1, Ly6k, Lypd3, Map3k8, Mid1, Mocs2, Msi1, Mst1, Muc6, Neat1, Nkx6-2, Nkx6-3, Nrtn, Ntf3, Pcdh19, Pde3a,
Pdgfa, Pdx1, Pepf, Pgc, Phpt1, Por, Ret, Runx3, Sbds, Scpep1, Serpinb5, Serpinh1, Slc1a4, Sparc, Stx19, Sulf1, Synm, Syt1, Tac1, Tacstd2, Tff3, Tjp1, Tnfrsf19, Trim24, Trp63,
Trpv1, Vcam1, Vsig1, Wnt4, Wnt5b, Zgpat
